Organism: Homo sapiens
Source: miEAA, miRTarBase mature

microRNAs (42):
- hsa-miR-106b-3p
- hsa-miR-1285-3p
- hsa-miR-1915-5p
- hsa-miR-196a-3p
- hsa-miR-210-5p
- hsa-miR-3183
- hsa-miR-3187-5p
- hsa-miR-3909
- hsa-miR-4252
- hsa-miR-4722-3p
- hsa-miR-4723-3p
- hsa-miR-4749-3p
- hsa-miR-4793-3p
- hsa-miR-502-5p
- hsa-miR-508-5p
- hsa-miR-5189-5p
- hsa-miR-5193
- hsa-miR-548ae-3p
- hsa-miR-548ah-3p
- hsa-miR-548aj-3p
- hsa-miR-548am-3p
- hsa-miR-548aq-3p
- hsa-miR-548j-3p
- hsa-miR-548x-3p
- hsa-miR-612
- hsa-miR-6512-3p
- hsa-miR-660-3p
- hsa-miR-661
- hsa-miR-6720-5p
- hsa-miR-6727-3p
- hsa-miR-6747-3p
- hsa-miR-6760-3p
- hsa-miR-6769b-3p
- hsa-miR-6841-3p
- hsa-miR-6845-3p
- hsa-miR-6849-3p
- hsa-miR-6852-3p
- hsa-miR-6860
- hsa-miR-7111-3p
- hsa-miR-766-3p
- hsa-miR-7703
- hsa-miR-939-3p

microRNA set: GMPR
